Organism: Schizosaccharomyces pombe
Source: PomBase single-locus phenotype annotations

Genes whose perturbation gives this phenotype (5):
- dsk1 (SR protein-specific kinase Dsk1): dsk1delta (deletion, microscopy) PMID:39789818
- mms1 (E3 ubiquitin ligase complex subunit Mms1): mms1delta (deletion, microscopy) PMID:19819763
- mst1 (histone acetyltransferase, KAT5 family Mst1): mst1-L344S (amino_acid_mutation, Not assayed or wild type, microscopy) PMID:33723569
- mus7 (DNA repair protein Mus7/Mms22): mus7delta (deletion, microscopy) PMID:19819763
- rad9 (checkpoint clamp complex protein Rad9): rad9-T225C,S319A,S320A,T321A (amino_acid_mutation, Not assayed or wild type, microscopy) PMID:21095590; rad9-S319A,S320A,T321A (amino_acid_mutation, Not assayed or wild type, microscopy) PMID:21095590; rad9-T225C (amino_acid_mutation, Not assayed or wild type, microscopy) PMID:21095590

Phenotype: increased number of Rad52 foci during cellular response to camptothecin
A cell phenotype observed in the vegetative growth phase of the life cycle in which the number of sites at which the protein Rad52 (also called Rad22) accumulates is greater than normal during a cellular response to camptothecin.
Identifier: FYPO:0004466
Synonyms: increased number of Rad22 foci during cellular response to camptothecin; increased number of Rad52 foci during cellular response to camptothecin during vegetative growth; increased number of Rad52 foci during cellular response to CPT
Parent terms: is a increased number of Rad52 foci during vegetative growth
